Organism: Drosophila melanogaster
Source: Alliance of Genome Resources disease annotations
Evidence codes: IEA electronic annotation

Associated genes (1):
- CG46385 (uncharacterized protein): implicated via orthology, IEA based on TENT5A (Hsa)

Disease: osteogenesis imperfecta type 18
An osteogenesis imperfecta characterized by congenital bowing of the long bones, wormian bones, blue sclerae, vertebral collapse, and multiple fractures in the first years of life that has material basis in homozygous or compound heterozygous mutation in TENT5A on chromosome 6q14.1.
Identifier: DOID:0111848
Synonyms: OI18; osteogenesis imperfecta type XVIII
Parent terms: is a autosomal recessive disease; is a osteogenesis imperfecta
